Organism: Homo sapiens
Source: PanelApp Australia gene panels (green: diagnostic grade; amber: borderline; red: low evidence)

Genes on the panel (28):
- ADAMTS10 (ADAM metallopeptidase with thrombospondin type 1 motif 10): green, (biallelic; Weill-Marchesani syndrome 1, recessive, MIM#	277600)
- ADAMTS17 (ADAM metallopeptidase with thrombospondin type 1 motif 17): green, (biallelic; Weill-Marchesani 4 syndrome, recessive, MIM#	613195)
- COL4A1 (collagen type IV alpha 1 chain): amber, (monoallelic; Brain small vessel disease with or without ocular anomalies, MIM# 175780)
- CPAMD8 (C3 and PZP like alpha-2-macroglobulin domain containing 8): green, (biallelic; Anterior segment dysgenesis 8, MIM#	617319) PMID:29556725
- CREBBP (CREB binding lysine acetyltransferase): green, (monoallelic; Rubinstein-Taybi syndrome 1, MIM# 180849)
- CYP1B1 (cytochrome P450 family 1 subfamily B member 1): green, (biallelic; Glaucoma 3A, primary open angle, congenital, juvenile, or adult onset, MIM# 231300) PMID:9463332 PMID:10655546
- EFEMP1 (EGF-like fibulin extracellular matrix protein 1): green, (monoallelic; Glaucoma 1, open angle, H, MIM# 611276) PMID:34923728
- EP300 (EP300 lysine acetyltransferase): amber, (monoallelic; Rubinstein-Taybi syndrome 2, MIM# 613684)
- FBN1 (fibrillin 1): amber, (monoallelic; Weill-Marchesani syndrome 2, dominant, MIM# 608328) PMID:23897642 PMID:12525539
- FOXC1 (forkhead box C1): green, (monoallelic; Axenfeld-Rieger syndrome, type 3, MIM# 602482)
- FOXE3 (forkhead box E3): amber, (biallelic; Anterior segment dysgenesis 2, multiple subtypes, MIM#	610256) PMID:27218149
- IFIH1 (interferon induced with helicase C domain 1): green, (monoallelic; Singleton-Merten syndrome 1, MIM#	182250)
- LMX1B (LIM homeobox transcription factor 1 beta): green, (monoallelic; Nail-patella syndrome, MIM# 161200)
- LTBP2 (latent transforming growth factor beta binding protein 2): green, (biallelic; Glaucoma 3, primary congenital, D 613086; Microspherophakia and/or megalocornea, with ectopia lentis and with or without secondary glaucoma, MIM# 251750) PMID:19656777 PMID:19361779
- MFRP (membrane frizzled-related protein): amber, (biallelic; Microphthalmia, isolated 5, MIM# 611040)
- MYOC (myocilin): green, (monoallelic; Glaucoma 1A, primary open angle, MIM# 137750) PMID:9535666
- OCRL (OCRL inositol polyphosphate-5-phosphatase): green, (x-linked; Lowe syndrome, MIM#	309000)
- PAX6 (paired box 6): green, (monoallelic; Anterior segment dysgenesis 5, multiple subtypes, MIM# 604229)
- PIK3R1 (phosphoinositide-3-kinase regulatory subunit 1): green, (monoallelic; SHORT syndrome, MIM# 269880)
- PITX2 (paired like homeodomain 2): green, (monoallelic; Axenfeld-Rieger syndrome, type 1, MIM# 180500) PMID:8944018 PMID:31185933
- POMGNT1 (protein O-linked mannose N-acetylglucosaminyltransferase 1 (beta 1,2-)): green, (biallelic; Muscular dystrophy-dystroglycanopathy (congenital with brain and eye anomalies), type A, 3, MIM#	253280)
- POMT1 (protein O-mannosyltransferase 1): green, (biallelic; Muscular dystrophy-dystroglycanopathy (congenital with brain and eye anomalies), type A, 1, MIM# 236670)
- RIGI (RNA sensor RIG-I): green, (monoallelic; Singleton-Merten syndrome 2, MIM#	616298) PMID:25620203 PMID:30574673
- SBF2 (SET binding factor 2): green, (biallelic; Charcot-Marie-Tooth disease, type 4B2, MIM# 604563) PMID:12687498 PMID:15304601
- SH3PXD2B (SH3 and PX domains 2B): green, (biallelic; Frank-ter Haar syndrome, MIM# 249420)
- TEK (TEK receptor tyrosine kinase): green, (monoallelic; Glaucoma 3, primary congenital, E, MIM# 617272) PMID:27270174
- THBS1 (thrombospondin 1): green, (monoallelic; Congenital glaucoma MONDO:0020366, THBS1-related) PMID:36453543
- WDR36 (WD repeat domain 36): red, (monoallelic; Glaucoma 1, open angle, G, MIM# 609887) PMID:15677485 PMID:18172102

Panel: Glaucoma congenital
This panel was developed and is maintained by VCGS. This panel has been compared against the Genomics England 'Glaucoma (developmental)' panel with all discrepancies resolved and reciprocal feedback provided to Genomics England, 7/8/2020.
Parent terms: is a Ophthalmological disorders
